# Maturity-onset diabetes of the young

Organism: Homo sapiens
Source: Enrichr library Rare Diseases AutoRIF Gene Lists
Set type: genes associated with a disease
Resource: https://amp.pharm.mssm.edu/geneshot/

Genes (112):
- CRY1 (cryptochrome circadian regulator 1)
- REN (renin)
- CYP2C9 (cytochrome P450 family 2 subfamily C member 9)
- RHO (rhodopsin)
- GK (glycerol kinase)
- UCP2 (uncoupling protein 2)
- PAX4 (paired box 4)
- FOXA2 (forkhead box A2)
- KCNJ11 (potassium inwardly rectifying channel subfamily J member 11)
- HLA-DQB1 (major histocompatibility complex, class II, DQ beta 1)
- CA2 (carbonic anhydrase 2)
- HNF4G (hepatocyte nuclear factor 4 gamma)
- DR1 (down-regulator of transcription 1)
- SLC5A2 (solute carrier family 5 member 2)
- MAFA (MAF bZIP transcription factor A)
- AKT1 (AKT serine/threonine kinase 1)
- SRI (sorcin)
- NANOG (Nanog homeobox)
- REG1A (regenerating family member 1 alpha)
- NKX2-2 (NK2 homeobox 2)
- SLC3A1 (solute carrier family 3 member 1)
- PDX1 (pancreatic and duodenal homeobox 1)
- POMC (proopiomelanocortin)
- HNF1A (HNF1 homeobox A)
- ADM (adrenomedullin)
- MTNR1B (melatonin receptor 1B)
- SP1 (Sp1 transcription factor)
- EBP (EBP cholestenol delta-isomerase)
- KIN (Kin17 DNA and RNA binding protein)
- NKX6-1 (NK6 homeobox 1)
- SNAPIN (SNAP associated protein)
- MAF (MAF bZIP transcription factor)
- FOXA3 (forkhead box A3)
- BLK (BLK proto-oncogene, Src family tyrosine kinase)
- AKT2 (AKT serine/threonine kinase 2)
- FOXA1 (forkhead box A1)
- CTNNB1 (catenin beta 1)
- HP (haptoglobin)
- SLC30A8 (solute carrier family 30 member 8)
- ADA (adenosine deaminase)
- EP300 (EP300 lysine acetyltransferase)
- CD34 (CD34 molecule)
- PAX6 (paired box 6)
- DCT (dopachrome tautomerase)
- RFX6 (regulatory factor X6)
- GCKR (glucokinase regulator)
- CASR (calcium sensing receptor)
- SLC2A2 (solute carrier family 2 member 2)
- VIT (vitrin)
- MTOR (mechanistic target of rapamycin kinase)
- TG (thyroglobulin)
- SHH (sonic hedgehog signaling molecule)
- SOCS3 (suppressor of cytokine signaling 3)
- ENPP1 (ectonucleotide pyrophosphatase/phosphodiesterase 1)
- INSR (insulin receptor)
- CFTR (CF transmembrane conductance regulator)
- SOX2 (SRY-box transcription factor 2)
- IAPP (islet amyloid polypeptide)
- ONECUT1 (one cut homeobox 1)
- NEUROG3 (neurogenin 3)
- BMF (Bcl2 modifying factor)
- TCF4 (transcription factor 4)
- PCK1 (phosphoenolpyruvate carboxykinase 1)
- NPL (N-acetylneuraminate pyruvate lyase)
- APOB (apolipoprotein B)
- GLP1R (glucagon like peptide 1 receptor)
- BAD (BCL2 associated agonist of cell death)
- UMOD (uromodulin)
- DPP4 (dipeptidyl peptidase 4)
- ESR1 (estrogen receptor 1)
- CRP (C-reactive protein)
- CASP3 (caspase 3)
- CEL (carboxyl ester lipase)
- KLF11 (KLF transcription factor 11)
- MMUT (methylmalonyl-CoA mutase)
- KY (kyphoscoliosis peptidase)
- PKHD1 (PKHD1 ciliary IPT domain containing fibrocystin/polyductin)
- MLX (MAX dimerization protein MLX)
- GLIS3 (GLIS family zinc finger 3)
- CAD (carbamoyl-phosphate synthetase 2, aspartate transcarbamylase, and dihydroorotase)
- HLA-DRB1 (major histocompatibility complex, class II, DR beta 1)
- PAX2 (paired box 2)
- PKD2 (polycystin 2, transient receptor potential cation channel)
- ABCC8 (ATP binding cassette subfamily C member 8)
- ISL1 (ISL LIM homeobox 1)
- ACE2 (angiotensin converting enzyme 2)
- CYP7A1 (cytochrome P450 family 7 subfamily A member 1)
- IRS1 (insulin receptor substrate 1)
- SLC2A1 (solute carrier family 2 member 1)
- APOM (apolipoprotein M)
- NR2F2 (nuclear receptor subfamily 2 group F member 2)
- NEUROD1 (neuronal differentiation 1)
- PPARG (peroxisome proliferator activated receptor gamma)
- ANKS4B (ankyrin repeat and sterile alpha motif domain containing 4B)
- CLTRN (collectrin, amino acid transport regulator)
- KIT (KIT proto-oncogene, receptor tyrosine kinase)
- WFS1 (wolframin ER transmembrane glycoprotein)
- SYT9 (synaptotagmin 9)
- SRC (SRC proto-oncogene, non-receptor tyrosine kinase)
- TCF7L2 (transcription factor 7 like 2)
- HNF1B (HNF1 homeobox B)
- XBP1 (X-box binding protein 1)
- CAPN10 (calpain 10)
- GLI3 (GLI family zinc finger 3)
- HNF4A (hepatocyte nuclear factor 4 alpha)
- GIP (gastric inhibitory polypeptide)
- USF1 (upstream transcription factor 1)
- INS (insulin)
- FABP1 (fatty acid binding protein 1)
- PSMD9 (proteasome 26S subunit, non-ATPase 9)
- HBA1 (hemoglobin subunit alpha 1)
- GCK (glucokinase)
